Salivary Gland Neoplasms
Homo sapiens, Harmonizome dataset CTD Gene-Disease Associations

Link: http://ctdbase.org/detail.go?type=disease&acc=MESH:D012468
Set type: disease
Association: gene-disease associations by manual literature curation
Measurement: association by literature curation

Genes (45):
- VCAN (versican)
- DTL (denticleless E3 ubiquitin protein ligase adapter)
- NETO2 (neuropilin and tolloid like 2)
- CDH1 (cadherin 1)
- JAG1 (jagged canonical Notch ligand 1)
- HOMER3 (homer scaffold protein 3)
- SON (SON DNA and RNA binding protein)
- SOX11 (SRY-box transcription factor 11)
- ASPM (assembly factor for spindle microtubules)
- SERPINF1 (serpin family F member 1)
- SOX4 (SRY-box transcription factor 4)
- ESPL1 (extra spindle pole bodies like 1, separase)
- BCL11A (BCL11 transcription factor A)
- CCND1 (cyclin D1)
- PCSK1N (proprotein convertase subtilisin/kexin type 1 inhibitor)
- GINS2 (GINS complex subunit 2)
- ST3GAL4 (ST3 beta-galactoside alpha-2,3-sialyltransferase 4)
- GUCY1A1 (guanylate cyclase 1 soluble subunit alpha 1)
- GAS6 (growth arrest specific 6)
- GAS2 (growth arrest specific 2)
- MIER2 (MIER family member 2)
- PDZK1 (PDZ domain containing 1)
- TOP2A (DNA topoisomerase II alpha)
- RBFOX2 (RNA binding fox-1 homolog 2)
- IGFBP2 (insulin like growth factor binding protein 2)
- DAPK1 (death associated protein kinase 1)
- PRKD1 (protein kinase D1)
- EFHD1 (EF-hand domain family member D1)
- ITGB4 (integrin subunit beta 4)
- ZIM2 (zinc finger imprinted 2)
- FANCA (FA complementation group A)
- ISYNA1 (inositol-3-phosphate synthase 1)
- FAT1 (FAT atypical cadherin 1)
- MARCKS (myristoylated alanine rich protein kinase C substrate)
- KRT5 (keratin 5)
- EN1 (engrailed homeobox 1)
- IRX4 (iroquois homeobox 4)
- WNT5B (Wnt family member 5B)
- STAG3L1 (STAG3 cohesin complex component like 1 (pseudogene))
- PYGB (glycogen phosphorylase B)
- AQP1 (aquaporin 1 (Colton blood group))
- MLC1 (modulator of VRAC current 1)
- SLC24A3 (solute carrier family 24 member 3)
- KRT15 (keratin 15)
- MARK2 (microtubule affinity regulating kinase 2)
